PD224572
Homo sapiens, Probes & Drugs

Targets (5):
- CCNA2 (cyclin A2): biochemical pActivity 5.0
- CDK2 (cyclin dependent kinase 2): biochemical pActivity 5.0
- CCNK (cyclin K): biochemical pActivity 5.0
- CDK13 (cyclin dependent kinase 13): biochemical pActivity 5.0
- CDK12 (cyclin dependent kinase 12): covalent
